Organism: Homo sapiens
Source: Harmonizome dataset GO Biological Process Annotations 2025
Set type: biological process
Association: gene-biological process associations from curated gene annotations
Measurement: association by literature curation

Genes (33):
ADAM18, ADAM2, ADAM32, CD9, CRISP1, DCST1, DCST2, FETUB, FOLR2, FOLR3, FREY1, IZUMO1, IZUMO1R, LOC112694756, LY6K, PCSK4, PRSS37, PRSS55, SPACA4, SPACA6, SPAM1, SPESP1, SPPL2C, TEX101, TMEM81,
UBAP2L, VDAC2, ZAN, ZP2, ZP3, ZP4, ZPBP, ZPBP2

Set: sperm-egg recognition
The initial contact step made between the sperm plasma membrane and outer layer of the egg during fertilization. (Gene Ontology, GO_0035036)
Link: http://amigo.geneontology.org/amigo/term/GO:0035036
